GO term: phosphatidylinositol phospholipase C activity
Species: Xenopus laevis
Database: Gene Ontology annotations
Description: Catalysis of the reaction: a 1,2-diacyl-sn-glycero-3-phospho-(1D-myo-inositol) + H2O = 1D-myo-inositol 1-phosphate + a 1,2-diacyl-sn-glycerol + H+.
Identifier: GO:0120548
Synonyms: phosphatidylinositol phospholipase C-type activity
Parent terms: is a C-type glycerophospholipase activity
Aspect: molecular function
Evidence codes: IEA electronic annotation

Genes annotated directly (1):
- plcd4.L (phospholipase C delta 4 L homeolog): enables, IEA
